PMC3562086 F1
Homo sapiens, Enrichr library PFOCR Pathways 2023

Study: PMC3562086
Set type: genes read from a pathway figure of a published paper
Resource: https://pfocr.wikipathways.org/

Genes (9):
ATG5, ATG7, ATG13, ATG12, ATG10, ATG3, TSC2, RICTOR, RHEB
